Organism: Homo sapiens
Source: ChEA3 tissue library, muscle
Content: genes co-expressed with the factor in samples of this tissue

Co-expressed genes (300):
TGIF1, SLC22A15, MIA3, PIGA, ERN1, XPOT, SLC3A2, SEC24A, HSPA5, BACH1, PTBP3, ATP10D, NHS, UTP25, AHI1, HSPA13, TMEM39A, DDX21, GFPT1, CHD1, TBC1D15, GADD45A, TLK1, TRIB3, CDR2,
RAP1B, ATF6, AKT3, SEC23IP, GEM, PIM1, PPP1R15B, MSC, NDEL1, ATF3, IFRD1, SAT1, DCAF10, SEL1L, XBP1, GLIS3, ZSWIM6, AP1AR, JOSD1, EDEM1, CREB5, ITPRIP, TCEA1, NSMAF, DYRK3,
CCT6A2P, SMC5, RAB39B, ACAP2, KLF6, DNAJB14, SLC33A1, PPP1R15A, ZCCHC7, TULP3, ARF4, GARS1, USP12, PGM3, IQGAP1, RLIM, CFAP97, MAFF, KDSR, PRRC1, CBLB, PSEN1, MAP4K5, DNAJC3, FNDC3B,
BCL10, TASOR2, MXD1, ANKRD42, LRRC58, SGTB, CLINT1, CDK17, SRPK2, NFIL3, NUFIP2, HIVEP1, AFF4, RASA2, RAB5A, GAB2, DIS3, GNA13, ABL2, UBC, RALA, PDS5A, HEATR1, ARL13B, ADSS2,
BAZ1A, IL33R, ARFGAP3, MTHFD2, PLK3, STK4, TXLNG, UGCG, SEC63, EIF2AK3, USP36, COG3, AGFG1, ELF1, ACBD3, HSPA4L, SEC24D, MOB1A, GNAI3, NCOA7, PDZD8, GDF15, RP2, WRN, NPC1,
CEP120, SLC41A2, FNDC3A, ELOVL5, SOWAHC, CREB3L2, UHRF2, MIER1, FAF2, DCAF17, STAM2, MYO6, AFTPH, ZNF670, SLC30A7, CCNO, COG6, PLIN2, SLC39A14, SLC36A4, KIAA0753, ITCH, UAP1, SEC31A, GGNBP2,
ARCN1, WAC, AEBP2, PABPC1, LATS1, COQ10B, NFAT5, FOXP1, LZTFL1, DDX55, KLF11, LMAN1, CHORDC1, GNAQ, VMP1, SESTD1, GTPBP2, BTG3, MTMR2, NFKBIZ, IARS1, WHRN, ZNF841, DNAJC1, RAB33B,
SLC37A3, CSGALNACT2, IPMK, CDC73, EEF1AKMT3, FOSL2, AHR, RBM39, TGDS, STT3A, MFHAS1, SRP72, PTPN2, PRDM4, SSR1, GCC2, SH3RF1, PPP1R18, NOL8, GPRC5A, THOC2, TIFA, CASP4, ZFC3H1, E2F7,
ARL4C, XPO6, NFXL1, COPB1, SLC71A1, MAML2, GOLT1B, IL4R, RNF149, TMF1, SPIRE1, ATP11B, MIDEAS, SACM1L, SEC23B, CTTNBP2NL, PHLDB2, TTC3, KLHDC7B, TTC21A, DDX10, ZNF354A, NGF, GNE, PJA2,
LYSMD3, ARID4B, PIK3C2A, SMCHD1, IL18R1, CPNE8, MCL1, OSMR, CCSAP, SERP1, SGMS2, NUS1, TEX10, BRAF, ALDH1L2, RAB3GAP2, TMEM243, SLFN5, CPEB2, PARP8, TMED8, LARP6, TMEM167B, CTH, HPS3,
RBM7, DHX15, FAM76B, RPGR, JMJD1C, TVP23B, GMPS, TCP11L1, ABI1, DOCK7, PELI2, C17orf107, PRKD3, DDX50, PP2D1, ZEB2, NANP, GATC, POT1, GPR180, UFM1, CEP290, LYST, TMOD3, RAB22A,
GNL2, TRIM35, ELF4, TMEM165, IRAK4, RIPK2, TARS1, SLC10A7, SOCS4, GOLGA5, RBBP8, ANKIB1, OTULIN, TRA2B, ERI1, MAP3K8, SYNDIG1L, SPART, ALG2, RP11-792A8.3, NAMPT, PIP4K2A, RYBP, ZNF800, NCR3LG1

Transcription factor: ZBTB21 (zinc finger and BTB domain containing 21)
